Organism: Homo sapiens
Source: DisGeNET, all sources
Class: Disease or Syndrome

Score below 0.1, mostly text-mined (8):
- GFAP (glial fibrillary acidic protein)
- INS (insulin)
- MMP14 (matrix metallopeptidase 14)
- NOS3 (nitric oxide synthase 3)
- HNF1A (HNF1 homeobox A)
- FOXP1 (forkhead box P1)
- GLS2 (glutaminase 2)
- CHDH (choline dehydrogenase)

Disease: Pre-Gestational Diabetes
UMLS: C3828492
